Cardiomyopathy
Homo sapiens, Harmonizome dataset ClinVar Gene-Phenotype Associations

A group of diseases in which the dominant feature is the involvement of the CARDIAC MUSCLE itself. Cardiomyopathies are classified according to their predominant pathophysiological features (DILATED CARDIOMYOPATHY; HYPERTROPHIC CARDIOMYOPATHY; RESTRICTIVE CARDIOMYOPATHY) or their etiological/pathological factors (CARDIOMYOPATHY, ALCOHOLIC; ENDOCARDIAL FIBROELASTOSIS).. A disease of the heart muscle or myocardium proper. Cardiomyopathies may be classified as either primary or secondary, on the basis of etiology, or on the pathophysiology of the lesion: hypertrophic, dilated, or restrictive. (Experimental Factor Ontology, EFO_0000318)

Link: http://www.ncbi.nlm.nih.gov/medgen/?term=CN001491
Set type: phenotype
Association: gene-phenotype associations by crowd-sourced curation
Measurement: genetic association by literature curation

Genes (17):
- ALMS1 (ALMS1 centrosome and basal body associated protein)
- TTR (transthyretin)
- DSC2 (desmocollin 2)
- TPM1 (tropomyosin 1)
- CSRP3 (cysteine and glycine rich protein 3)
- TNNC1 (troponin C1, slow skeletal and cardiac type)
- EMD (emerin)
- TNNI3 (troponin I3, cardiac type)
- MYL3 (myosin light chain 3)
- MYBPC3 (myosin binding protein C3)
- TNNT2 (troponin T2, cardiac type)
- ABCC9 (ATP binding cassette subfamily C member 9)
- MYH7 (myosin heavy chain 7)
- MYLK2 (myosin light chain kinase 2)
- MYL2 (myosin light chain 2)
- PRKAG2 (protein kinase AMP-activated non-catalytic subunit gamma 2)
- DSP (desmoplakin)
